Organism: Mus musculus
Source: singleCellBase
Tissue: Vasculature, skin

Markers, PMID 30355617 (3):
- Cd4 (CD4 antigen)
- Foxp3 (forkhead box P3)
- Itga2 (integrin alpha 2)

Cell type: T cells, Vasculature, skin
Subtypes: A short-lived effector Treg cell subset
Papers: CD49b defines functionally mature Treg cells that survey skin and vascular tissues
